Disease: spermatogenic failure 76
Species: Homo sapiens
Database: Rat Genome Database disease ontology annotations
Description: A spermatogenic failure characterized by oligoasthenoteratozoospermia that has material basis in homozygous mutation in the CCDC34 gene on chromosome 11p14.1.
Identifier: DOID:0070575
Synonyms: SPGF76
Parent terms: is a autosomal recessive disease; is a spermatogenic failure
Evidence codes: IAGP association of genotype and phenotype

Genes annotated directly (1):
- CCDC34 (coiled-coil domain containing 34): IAGP from ClinVar; IAGP from OMIM
